Organism: Mus musculus
Source: miEAA, miRPathDB GO Biological process mature

microRNAs (2):
mmu-miR-1904, mmu-miR-544-3p

microRNA set: cell-cell junction organization
